Organism: Rattus norvegicus
Source: Rat Genome Database disease ontology annotations
Evidence codes: ISO sequence orthology

Genes annotated directly (1):
- Col2a1 (collagen type II alpha 1 chain): ISO from OMIM; ISO from ClinVar PMID:12429249

Disease: spondyloperipheral dysplasia
An osteochondrodysplasia characterized by platyspondyly, brachydactyly type E changes, bilateral short ulnae, and mild short stature that has material basis in heterozygous mutation in the COL2A1 gene on chromosome 12q13.11.
Identifier: DOID:0112195
Synonyms: familial spondyloepiphyseal dysplasia; spondyloperipheral dysplasia, short ulna; spondyloperipheral dysplasia-short ulna syndrome; spondyloperipheral dysplasia with short ulna
Parent terms: is a autosomal dominant disease; is a osteochondrodysplasia
